Set: GOBP_TRIGLYCERIDE_RICH_LIPOPROTEIN_PARTICLE_CLEARANCE
Species: Homo sapiens
Database: MSigDB 2026.2.Hs, GO biological process
Description: triglyceride-rich lipoprotein particle clearance
Exact source: GO:0071830

Members (6):
GPIHBP1, APOC3, APOC1, LIPC, APOC2, APOE
